Organism: Xenopus tropicalis
Source: Gene Ontology annotations
Aspect: biological process
Evidence codes: IBA biological aspect of ancestor; IEA electronic annotation

Genes annotated directly (2):
- pmm1 (phosphomannomutase 1): involved in, IBA
- pmm2 (phosphomannomutase 2): involved in, IBA

Genes annotated directly: acts upstream of or within, IEA (5):
man2a1 man2a2 man2b1 man2b2 man2c1

GO term: mannose metabolic process
The chemical reactions and pathways involving mannose, the aldohexose manno-hexose, the C-2 epimer of glucose. The D-(+)-form is widely distributed in mannans and hemicelluloses and is of major importance in the core oligosaccharide of N-linked oligosaccharides of glycoproteins.
Identifier: GO:0006013
Synonyms: mannose metabolism
Parent terms: is a hexose metabolic process
